Organism: Danio rerio
Source: ZFIN single-gene phenotypes, by affected structure or process
Aspect: zebrafish anatomy

Genes whose perturbation gives this phenotype (2):
- trpm7 (transient receptor potential cation channel, subfamily M, member 7): (decreased area) AB + MO2-trpm7 ZDB-PUB-110103-15; (decreased area) trpm7<j124e1/j124e1> ZDB-PUB-110103-15; (decreased area) trpm7<b508/b508> ZDB-PUB-110103-15
- swd: (decreased area) swd<p75fm/p75fm> ZDB-PUB-110103-15

Phenotype: epithelial cell of pancreas
Identifier: ZFA:0009045
Synonyms: epithelial cells of pancreas
Parent terms: is a anatomical entity; is a epithelial cell
